Organism: Danio rerio
Source: Alliance of Genome Resources disease annotations
Evidence codes: IEA electronic annotation

Associated genes (2):
- foxc1a (forkhead box C1a): implicated via orthology, IEA based on FOXC1 (Hsa)
- foxc1b (forkhead box C1b): implicated via orthology, IEA based on FOXC1 (Hsa)

Disease: anterior segment dysgenesis 3
An anterior segment dysgenesis that has material basis in heterozygous mutation in the FOXC1 gene on chromosome 6p25.
Identifier: DOID:0080608
Synonyms: ASGD3; FOXC1-RELATED ANTERIOR SEGMENT DYSGENESIS; glaucoma iridogoniodysplasia, familial; IGDA; IRID 1; IRID1
Parent terms: is a autosomal dominant disease; is a anterior segment dysgenesis; is a glaucoma
